# EBF4 (EBF transcription factor 4)

Organism: Homo sapiens
Source: ChEA3 tissue library, all tissues
Content: genes co-expressed with the factor in samples of this tissue

Co-expressed genes (300):
RNPEPL1, KIR2DL1, BFSP1, GPSM1, RAB29, ERMARD, PARP15, MRPL23, SHC2, UBA52P6, B4GALNT4, DDR1, TBX21, SGSM2, NLGN2, NRBP2, CADM4, ACAP3, AC090498.1, PLXNB3, CSNK1E, MTSS2, CSPG5, SOX8, PCDHGC3,
ATN1, KIFC2, MAP2K6, ZNF853, RP11-12A20.4, CTD-2375G15.1, OLIG1, MOK, C1QL1, GDI1, MEGF8, OBSL1, BTBD2, MEIS3, HSBP1, MATCAP1, CCDC92, RPL27AP, SNRPGP14, PLXNB1, SMARCD3, ADGRL1, ZSCAN18, DCLK2, RPL24P8,
ARHGEF17, GOLGA2P2Y, ADCYAP1R1, APC2, CYTH2, KIAA0408, KAT2A, LTBP3, PRRC2B, TNK2, NISCH, RBFOX2, NYAP1, RGMA, CLIP2, HIP1R, MTA1, SNRNP70, MAPK7, MAPK11, ARHGEF25, PTMS, DTX3, NRXN2, MIDN,
SEC63, ARHGAP33, TSC2, CTNND2, GCFC2, ZFTA, XRCC3, PCSK1N, TMEM132A, PKD1, MAPT, LRIG1, PHOX2B, ITGA6, SLC25A29, FAM181B, GABBR1, FAM168A, SLC22A17, PKD1P6, RP11-182J1.14, ZNF358, SCD5, PACS2, CCNL2,
SRCIN1, CERS1, SH3GLB2, ZNF428, WDR6, RP4-583P15.15, POT1, CELF3, EPB41L1, CDH24, DLGAP4, DAB2IP, PTPRS, CRIP2, SH3RF1, THRA, VANGL2, TMEM94, SPEG, NPDC1, OLFM2, LAMB2, PTOV1, SLIT1, MAPK8IP1,
BCAN, TTC3, SBK1, ADCY6, RASL10B, SLC22A3, TFAP2B, TAF1C, DENND2A, SBF1, TNPO2, NCOR2, ADGRB2, OLIG2, VASH1, UMPS, ARHGAP39, MRPS26, LRP3, ANO8, NOTCH3, NCAM1, PALM, AHDC1, PPP1R16A,
ARHGEF40, TOM1L2, EPN2, AGAP3, PCBP4, CIC, SIN3B, TTBK2, MAPK8IP3, PCGF2, EFS, PRR36, EXD3, DLG5, MLLT1, SARM1, CCDC159, SDC3, MARCKSL1, AC109829.1, RPL7AP31, CSMD3, KCNJ10, ADGRG1, MAPK8IP2,
TMEM259, GDF1, JUN, PCDH19, SMOC1, SH2B1, SEPTIN3, TNS2, GFAP, MAP7D1, SEZ6L2, ABAT, SPPL3, AGAP1, OR7E29P, TNRC18, CAMSAP3, HES6, ARNT2, ARHGEF10L, LRRC75B, LENG8, CASKIN2, LRRC4B, FAM219A,
RHOB, BRSK2, PHF2, NCAN, ATP1B2, SMARCA4, ZSWIM8, GRIK3, RP11-492I2.1, MAN2C1, TLE5, PMP2, VWA1, CELSR2, CRYAB, RHPN1, AL589743.1, PAK4, MIB2, WNK2, DCHS1, NACAD, NUMA1, COL20A1, GNL1,
HSF4, TSPAN11, SPATA20, KCNQ2, ZMIZ2, SCRIB, NFASC, RHOT2, RERE, RP11-958N24.1, METRN, NFIX, CIRBP, GNAO1, PLXNB2, RAI1, CTIF, RAB11B, SHD, PPP1R12C, MTCL2, C1RL, DAAM2, KLHL2, SPARCL1,
NPIPA1, PAICSP4, KIFC3, CTD-2555K7.1, SYNGAP1, DUSP8P1, FBXO44, CNTFR, PCED1A, RHBDL3, STMN3, CACNG8, FBRSL1, ZC3H7B, RALGDS, ZDHHC22, MMD2, IDUA, POU3F3, GAP43, ARVCF, HEY1, FHIP2B, DPYSL3, PKD1P1,
ZCCHC24, ZNF766, CACNG4, LMO4, EIF5AP2, FBXL19, GPRC5B, ABCC3, ADAMTS10, CX3CL1, PIANP, PLXDC1, CACNG7, NUMBL, MAPK12, MAST1, RASL10A, SYT11, LZTS2, DVL3, TCEA2, GNAS, NDRG2, SREBF2, RING1
